# Ppd3 neuroblast

Organism: Drosophila melanogaster
Source: Alliance of Genome Resources curated wild-type expression

Neuroblast 3 of the posterior dorsal protocerebrum.

Genes expressed here (1):
- tll (tailless): (embryonic stage 11, in situ reporter) PMID:12835380; (embryonic stage 10, in situ reporter) PMID:12835380

Identifier: FBbt:00005873
Parent terms: is a dorsal posterior protocerebral neuroblast
